Organism: Homo sapiens
Source: DGIdb

Targets (4):
- BAZ2B (bromodomain adjacent to zinc finger domain 2B): DTC
- HTT (huntingtin): DTC
- KDM4A (lysine demethylase 4A): DTC
- NFE2L2 (NFE2 like bZIP transcription factor 2): DTC

Compound: TDR78109
